rno-miR-879-3p
Rattus norvegicus, miRDB v6.0

Method: targets predicted by MirTarget, scored from 50 to 100; a score above 80 is most likely real

Predicted targets, score 80 to 90 (23):
Azin1, Scd, Cntnap1, Sema3e, Ackr2, Pla2r1, Khdrbs2, Poglut3, Lrp6, Scg3, Abce1, Zfp275, C6, Chd6, Clic2, Trim2, Sema3d, Ptpdc1, Dusp10, Mal2, Fkbp1a, Spata7, Slc24a2

Predicted targets, score 90 to 100 (10):
Slain1, Nrbf2, Thbs3, Eny2, Zfyve28, Grem2, Zfp951, Dcun1d4, Ralgapb, Birc6

Transcript models since retired from RefSeq, score 80 or more (1):
- NM_053484
